Organism: Homo sapiens
Source: Harmonizome dataset DEPOD Substrates of Phosphatases
Set type: phosphatase
Association: substrate-phosphatase associations from curation of literature and protein informatics databases
Measurement: association by data aggregation

Genes (1):
CTNND1

Gene list: PTPRM
protein tyrosine phosphatase, receptor type, M. The protein encoded by this gene is a member of the protein tyrosine phosphatase (PTP) family. PTPs are known to be signaling molecules that regulate a variety of cellular processes including cell growth, differentiation, mitotic cycle, and oncogenic transformation. This PTP possesses an extracellular region, a single transmembrane region, and two tandem catalytic domains, and thus represents a receptor-type PTP. The extracellular region contains a meprin-A5 antigen-PTP mu (MAM) domain, an Ig-like domain and four fibronectin type III-like repeats. This PTP has been shown to mediate cell-cell aggregation through the interaction with another molecule of this PTP on an adjacent cell. This PTP can interact with scaffolding protein RACK1/GNB2L1, which may be necessary for the downstream signaling in response to cell-cell adhesion. Alternative splicing results in multiple transcripts encoding distinct isoforms. [provided by RefSeq, Jul 2008] (NCBI Entrez Gene Database, 5797)
Link: http://www.koehn.embl.de/depod/showp.php?gene=PTPRM
